# Reduced tissue palmitoyl-protein thioesterase activity

Organism: Homo sapiens
Source: Human Phenotype Ontology gene annotations

Activity of the enzyme palmitoyl-protein thioesterase (PPT; EC 3.1.2.22) in tissues below the lower limit of normal. The activity can be measured in multiple tissues including culutured fibroblasts and leukocytes.

Genes with this phenotype in their diseases (1):
- PPT1 (palmitoyl-protein thioesterase 1): neuronal ceroid lipofuscinosis 1 (OMIM:256730, 5/5)

Identifier: HP:6000783
Parent terms: is a Abnormal tissue enzyme concentration or activity
